Organism: Homo sapiens
Source: Rat Genome Database disease ontology annotations
Evidence codes: IAGP association of genotype and phenotype

Genes annotated directly (1):
- GMPPB (GDP-mannose pyrophosphorylase B): IAGP from OMIM; IAGP from ClinVar PMID:17576681; IAGP from ClinVar PMID:23768512; 3 more

Disease: muscular dystrophy-dystroglycanopathy type B14
A muscular dystrophy-dystroglycanopathy type B that has material basis in homozygous or compound heterozygous mutation in the GMPPB gene on chromosome 3p21.31.
Identifier: DOID:0112377
Synonyms: congenital muscular dystrophy, GMPPB-related; MDDGB14; Muscular Dystrophy-Dystroglycanopathy (Congenital with Impaired Intellectual Development), type B, 14; MUSCULAR DYSTROPHY-DYSTROGLYCANOPATHY (CONGENITAL WITH INTELLECTUAL DISABILITY), TYPE B14; muscular dystrophy-dystroglycanopathy (congenital with mental retardation), type B, 14
Parent terms: is a autosomal recessive limb-girdle muscular dystrophy; is a muscular dystrophy-dystroglycanopathy type B; is a intellectual disability
